GO term: regulation of metal ion transport
Species: Gallus gallus
Database: Gene Ontology annotations
Description: Any process that modulates the frequency, rate, or extent of metal ion transport. Metal ion transport is the directed movement of metal ions, any metal ion with an electric charge, into, out of or within a cell, or between cells, by means of some agent such as a transporter or pore.
Identifier: GO:0010959
Parent terms: is a regulation of monoatomic ion transport
Regulates: regulates metal ion transport
Child terms with annotated genes: regulation of sodium ion transport (28); regulation of iron ion transport (3); regulation of potassium ion transport (32); regulation of calcium ion transport (68); regulation of zinc ion transport (2); regulation of copper ion transmembrane transport (1)
Aspect: biological process
Evidence codes: IEA electronic annotation

Genes annotated directly: involved in, IEA (4):
NOS1, PRKCE, AKAP6, CACNA1D

Further genes annotated to more specific terms (116):
CTNNB1, CLIC2, CALM1, NKAIN3, KCNIP2, AFG3L2, TMEM38A, ORAI1, TRPC3, LGALS3, B2M, KCNS2, ATP1B1, PSEN2, GCG, ISCU, OSR1, YWHAE, KCNH2, CALML3, PACSIN3, CEMIP, KIF5B, KCNQ1, CHP1,
SPG7, SLC8B1, NKAIN2, CACNA2D1, CACNB2, HEPH, WNK2, INPP5K, YWHAH, COMMD1, SLC30A1, KCNG4, GSTO2, ANK2, A0A8V1A1B4, SARAF, MYLK, P2RX4, PTPN3, KCNIP3, PCSK9, KCNIP4, GPD1L, RYR2, CACNA1C,
TRDN, ANXA2, GPER1, NKAIN1, CBARP, NEDD4, KCNAB1, PLCG1, CAV3, SESTD1, SCN4B, CASQ2, KCNG3, EGF, LOC107050773, HOMER2, CACNG1, NEDD4L, NKX2-5, CAPN3, FYN, KCNK16, KCNS1, CAV1, KCNG2,
HOMER1, WNK1, GRIN3B, STC1, FHL1, PLPP4, CASR, WFS1, ATP1B3, GRAMD2, KCNAB2, SLC31A2, PLN, DPP10, KCNE2, CALM2, AHCYL1, F2RL3, FKBP1A, NKAIN4, DLG1, BANK1, TRPV2, WNK4, KCNE5,
SELENON, KCNE1, EFHB, STIM2, DMD, PTK2B, TESC, PDGFRB, STK39, FXYD6, A0A8V0X7R9, SLC30A6, ACTN2, SNTA1, THY1, P2RX7
